Disease: Eye Pain
Species: Rattus norvegicus
Database: Rat Genome Database disease ontology annotations
Description: A dull or sharp painful sensation associated with the outer or inner structures of the eyeball, having different causes.
Identifier: DOID:9003194
Synonyms: Eye Pains
Parent terms: is a Pain; is a Eye Manifestations
Evidence codes: ISO sequence orthology

Genes annotated directly (1):
- Pomc (proopiomelanocortin): ISO from CTD PMID:4327920
